# epithelial cell migration (GO:0010631)

Organism: Homo sapiens
Source: miEAA, GO Annotations indirect mature

microRNAs (178):
hsa-let-7c-3p, hsa-miR-106a-5p, hsa-miR-106b-5p, hsa-miR-10a-5p, hsa-miR-1182, hsa-miR-1206, hsa-miR-1226-3p, hsa-miR-125a-5p, hsa-miR-125b-5p, hsa-miR-1260b, hsa-miR-1266-3p, hsa-miR-1273h-5p, hsa-miR-1284, hsa-miR-130a-3p, hsa-miR-130b-3p, hsa-miR-140-3p, hsa-miR-144-3p, hsa-miR-144-5p, hsa-miR-145-5p, hsa-miR-1468-3p, hsa-miR-146a-5p, hsa-miR-154-5p, hsa-miR-155-5p, hsa-miR-16-1-3p, hsa-miR-16-5p,
hsa-miR-17-3p, hsa-miR-17-5p, hsa-miR-182-5p, hsa-miR-183-5p, hsa-miR-186-5p, hsa-miR-18a-5p, hsa-miR-193b-3p, hsa-miR-199a-5p, hsa-miR-19a-3p, hsa-miR-19b-3p, hsa-miR-202-5p, hsa-miR-203a-3p, hsa-miR-204-5p, hsa-miR-205-5p, hsa-miR-20a-5p, hsa-miR-20b-5p, hsa-miR-224-5p, hsa-miR-26a-1-3p, hsa-miR-26a-2-3p, hsa-miR-26a-5p, hsa-miR-26b-5p, hsa-miR-27a-3p, hsa-miR-27b-3p, hsa-miR-301a-3p, hsa-miR-301b-3p,
hsa-miR-302a-5p, hsa-miR-30b-3p, hsa-miR-31-5p, hsa-miR-3119, hsa-miR-3136-3p, hsa-miR-3158-3p, hsa-miR-3180, hsa-miR-3180-3p, hsa-miR-3184-5p, hsa-miR-3196, hsa-miR-324-3p, hsa-miR-337-3p, hsa-miR-339-5p, hsa-miR-34a-3p, hsa-miR-34a-5p, hsa-miR-34c-5p, hsa-miR-3616-5p, hsa-miR-3622a-5p, hsa-miR-3661, hsa-miR-3666, hsa-miR-3689a-3p, hsa-miR-3689b-3p, hsa-miR-3689c, hsa-miR-3692-3p, hsa-miR-371b-5p,
hsa-miR-373-5p, hsa-miR-377-3p, hsa-miR-381-5p, hsa-miR-3960, hsa-miR-421, hsa-miR-423-5p, hsa-miR-425-3p, hsa-miR-4264, hsa-miR-4269, hsa-miR-4292, hsa-miR-4295, hsa-miR-4321, hsa-miR-4467, hsa-miR-4486, hsa-miR-449a, hsa-miR-449b-5p, hsa-miR-452-5p, hsa-miR-4528, hsa-miR-454-3p, hsa-miR-4668-5p, hsa-miR-4672, hsa-miR-4721, hsa-miR-4725-5p, hsa-miR-4737, hsa-miR-4746-3p,
hsa-miR-4757-5p, hsa-miR-4762-5p, hsa-miR-4783-5p, hsa-miR-4789-5p, hsa-miR-4795-5p, hsa-miR-4797-3p, hsa-miR-4799-5p, hsa-miR-483-3p, hsa-miR-504-5p, hsa-miR-513a-5p, hsa-miR-519a-3p, hsa-miR-519b-3p, hsa-miR-519c-3p, hsa-miR-519d-3p, hsa-miR-519d-5p, hsa-miR-526b-3p, hsa-miR-542-5p, hsa-miR-548ae-3p, hsa-miR-548ah-3p, hsa-miR-548aj-3p, hsa-miR-548aj-5p, hsa-miR-548am-3p, hsa-miR-548aq-3p, hsa-miR-548au-3p, hsa-miR-548aw,
hsa-miR-548az-5p, hsa-miR-548b-3p, hsa-miR-548c-3p, hsa-miR-548f-5p, hsa-miR-548g-5p, hsa-miR-548j-3p, hsa-miR-548t-5p, hsa-miR-548x-3p, hsa-miR-548x-5p, hsa-miR-551b-5p, hsa-miR-552-5p, hsa-miR-5582-3p, hsa-miR-5692a, hsa-miR-5701, hsa-miR-573, hsa-miR-574-3p, hsa-miR-574-5p, hsa-miR-605-5p, hsa-miR-6072, hsa-miR-615-3p, hsa-miR-616-3p, hsa-miR-616-5p, hsa-miR-631, hsa-miR-670-3p, hsa-miR-6715a-3p,
hsa-miR-6715b-3p, hsa-miR-6715b-5p, hsa-miR-6731-3p, hsa-miR-6744-3p, hsa-miR-6768-5p, hsa-miR-6779-5p, hsa-miR-6780a-5p, hsa-miR-6791-5p, hsa-miR-6811-3p, hsa-miR-6816-5p, hsa-miR-6853-3p, hsa-miR-6867-5p, hsa-miR-6871-5p, hsa-miR-6878-3p, hsa-miR-6884-3p, hsa-miR-6891-3p, hsa-miR-7109-3p, hsa-miR-7155-3p, hsa-miR-744-5p, hsa-miR-8062, hsa-miR-8072, hsa-miR-8076, hsa-miR-8485, hsa-miR-888-5p, hsa-miR-92a-3p,
hsa-miR-93-5p, hsa-miR-933, hsa-miR-939-3p
